Gene list: SYSTOLIC BP X ALCOHOL CONSUMPTION (LIGHT VS HEAVY) INTERACTION (2DF TEST)
Species: Homo sapiens
Database: Enrichr library GWAS Catalog 2025
Set type: genes mapped to variants associated with a trait
Resource: https://www.ebi.ac.uk/gwas

Genes (32):
- LMAN1L (lectin, mannose binding 1 like)
- PCNX3 (pecanex 3)
- MECOM (MDS1 and EVI1 complex locus)
- RP1L1 (RP1 like 1)
- FURIN (furin, paired basic amino acid cleaving enzyme)
- FGF5 (fibroblast growth factor 5)
- HOXC4 (homeobox C4)
- ADRB1 (adrenoceptor beta 1)
- CLCN6 (Cl-/H+ antiporter 6)
- ATP2B1 (ATPase plasma membrane Ca2+ transporting 1)
- TBX3 (T-box transcription factor 3)
- CCDC71L (coiled-coil domain containing 71 like)
- XKR6 (XK related 6)
- FAM167A (family with sequence similarity 167 member A)
- SOX6 (SRY-box transcription factor 6)
- CACNB2 (calcium voltage-gated channel auxiliary subunit beta 2)
- MSRA (methionine sulfoxide reductase A)
- SLC4A7 (solute carrier family 4 member 7)
- CASZ1 (castor zinc finger 1)
- EVX1 (even-skipped homeobox 1)
- PIK3CG (phosphatidylinositol-4,5-bisphosphate 3-kinase catalytic subunit gamma)
- SIPA1 (signal-induced proliferation-associated 1)
- GRB14 (growth factor receptor bound protein 14)
- PRAG1 (PEAK1 related, kinase-activating pseudokinase 1)
- EBF1 (EBF transcription factor 1)
- PLEKHG1 (pleckstrin homology and RhoGEF domain containing G1)
- CSK (C-terminal Src kinase)
- NPR3 (natriuretic peptide receptor 3)
- COX5A (cytochrome c oxidase subunit 5A)
- LSP1 (lymphocyte specific protein 1)
- SH2B3 (SH2B adaptor protein 3)
- KCNK3 (potassium two pore domain channel subfamily K member 3)
